Gene set: NEUROMUSCULAR DISEASE
Species: Homo sapiens
Database: Enrichr library ClinVar 2025
Set type: genes associated with a disease
Resource: https://www.ncbi.nlm.nih.gov/clinvar/

Genes (18):
SCN4A, POLGARF, DES, ACTA1, MYH8, LMNA, LDB3, SFTPA2, ACTN2, RYR1, MYH7, SORD, VWA1, TRPV4, SGCD, TTR, MSTO1, EMD
